uridine catabolic process
Caenorhabditis elegans, Gene Ontology annotations

The chemical reactions and pathways resulting in the breakdown of uridine, uracil riboside, a ribonucleoside very widely distributed but occurring almost entirely as phosphoric esters in ribonucleotides and ribonucleic acids.

Identifier: GO:0006218
Synonyms: uridine breakdown; uridine catabolism; uridine degradation
Parent terms: is a uridine metabolic process; is a pyrimidine ribonucleoside catabolic process
Aspect: biological process
Evidence codes: IBA biological aspect of ancestor; IMP mutant phenotype

Genes annotated directly (1):
- upp-1 (Uridine and thymidine phosphorylase): involved in, IMP PMID:19645718; IBA
